Organism: Mus musculus
Source: Mouse Genome Informatics, Mammalian Phenotype annotations of single-gene genotypes

Genes whose perturbation gives this phenotype (2):
- Slc9a4 (solute carrier family 9 (sodium/hydrogen exchanger), member 4): Slc9a4<tm1Ges>/Slc9a4<tm1Ges> PMID:15684419
- Tgfb1 (transforming growth factor, beta 1): Tgfb1<tm1N>/Tgfb1<tm1N> PMID:8421714; Tgfb1<tm1Doe>/Tgfb1<tm1Doe> PMID:1436033

Phenotype: gastric necrosis
morphological changes resulting from pathological death of gastric tissue; usually due to irreversible damage
Identifier: MP:0001653
Synonyms: necrotic stomach
Parent terms: is a abnormal stomach morphology
